# regulation of mRNA stability

Organism: Homo sapiens
Source: Gene Ontology annotations
Aspect: biological process
Evidence codes: IBA biological aspect of ancestor; IDA direct assay; IEA electronic annotation; IMP mutant phenotype; ISS sequence or structural similarity; NAS non-traceable author statement; TAS traceable author statement

Any process that modulates the propensity of mRNA molecules to degradation. Includes processes that both stabilize and destabilize mRNAs.

Genes annotated directly (27):
- NORAD (non-coding RNA activated by DNA damage): involved in, TAS PMID:31048766
- CARHSP1 (calcium regulated heat stable protein 1): involved in, ISS; IBA; IEA
- DHX36 (DEAH-box helicase 36): involved in, IMP PMID:18279852
- KHSRP (KH-type splicing regulatory protein): involved in, IDA PMID:16126846; IBA
- PUM2 (pumilio RNA binding family member 2): involved in, IDA PMID:26724866; IBA
- ZFP36L1 (ZFP36 like 1 zinc finger CCCH-type): acts upstream of or within, IDA PMID:15467755 | involved in, IMP PMID:12198173; IDA PMID:15538381; IDA PMID:15687258; IDA PMID:18326031; 7 more
- ZC3H14 (zinc finger CCCH-type containing 14): involved in, IEA; IBA
- FXR1 (FMR1 autosomal homolog 1): involved in, IBA
- RBM24 (RNA binding motif protein 24): involved in, ISS; IEA
- YTHDF2 (YTH N6-methyladenosine RNA binding protein F2): involved in, IMP PMID:24284625; IMP PMID:26046440; IDA PMID:32492408; IEA
- YTHDF3 (YTH N6-methyladenosine RNA binding protein F3): involved in, IMP PMID:32194978; IDA PMID:32492408; IEA
- FXR2 (FMR1 autosomal homolog 2): involved in, IBA
- ZFP36L2 (ZFP36 like 2 zinc finger CCCH-type): involved in, IMP PMID:25106868; ISS
- SENP1 (SUMO specific peptidase 1): involved in, IDA PMID:34048572
- PUM1 (pumilio RNA binding family member 1): involved in, IDA PMID:26724866; IBA
- RBM33 (RNA binding motif protein 33): involved in, IDA PMID:37257451
- APEX1 (apurinic/apyrimidinic endodeoxyribonuclease 1): involved in, IMP PMID:19401441
- YTHDF1 (YTH N6-methyladenosine RNA binding protein F1): involved in, IDA PMID:32492408; IEA
- PIAS4 (protein inhibitor of activated STAT 4): involved in, IDA PMID:34048572
- RC3H1 (ring finger and CCCH-type domains 1): involved in, ISS; IEA
- CSDC2 (cold shock domain containing C2): involved in, IBA
- SERBP1 (SERPINE1 mRNA binding protein 1): involved in, NAS PMID:11001948
- VIM (vimentin): involved in, IMP PMID:21746880
- FMR1 (fragile X messenger ribonucleoprotein 1): involved in, ISS; IBA
- PCBP4 (poly(rC) binding protein 4): acts upstream of or within, IDA PMID:20817677
- DCP2 (decapping mRNA 2): involved in, IDA PMID:28002401
- ZFP36 (ZFP36 zinc finger CCCH-type): involved in, IDA PMID:11719186; IMP PMID:15187101; IMP PMID:15634918; IDA PMID:15687258; 2 more

Genes annotated directly: involved in, TAS (4):
AKT1, MAPKAPK2, PRKCA, PRKCD

Genes annotated directly: involved in, IEA (8):
AGO1, ALKBH5, CACNG7, ELAVL1, HNRNPD, METTL16, SAMD4A, SAMD4B

Further genes annotated to more specific terms (251):
ADARB2, AGO2, AGO3, ANGEL2, ARID5A, AXIN2, BCLAF1, BOLL, CELF1, CIRBP, CNOT1, CNOT10, CNOT11, CNOT12, CNOT2, CNOT3, CNOT4, CNOT6, CNOT6L, CNOT7, CNOT8, CNOT9, CPEB3, CRYZ, CSDE1,
DAZ1, DAZ2, DAZ3, DAZ4, DAZL, DCP1A, DCP1B, DCPS, DDX6, DHX9, DIS3, DIS3L2, DND1, E2F1, EDC3, EDC4, EIF4ENIF1, ELAVL4, FAM76B, FASTK, FASTKD1, FASTKD2, FASTKD3, FASTKD4, FASTKD5,
FBLL1, FTO, FUS, GDNF, GIGYF2, GTSF1, HELZ, HNRNPA0, HNRNPC, HNRNPU, IGF2BP1, IGF2BP2, IGF2BP3, IKBKE, IREB2, KHNYN, L1TD1, LARP1, LARP1B, LARP4B, LSM1, LSM2, LSM3, LSM4, LSM5,
LSM6, LSM7, MAPK14, MEIOC, METTL14, METTL3, MEX3D, MIR1-1, MIR100, MIR103B1, MIR106A, MIR106B, MIR125A, MIR125B1, MIR128-1, MIR130A, MIR130B, MIR133A1, MIR135B, MIR137, MIR140, MIR142, MIR145, MIR146A, MIR149,
MIR151A, MIR181A2, MIR181B1, MIR181C, MIR181D, MIR185, MIR18A, MIR190B, MIR191, MIR192, MIR193A, MIR195, MIR199B, MIR19A, MIR19B1, MIR200B, MIR200C, MIR203A, MIR204, MIR206, MIR20A, MIR20B, MIR210, MIR211, MIR212,
MIR214, MIR223, MIR23A, MIR24-1, MIR26B, MIR27A, MIR27B, MIR29B1, MIR302A, MIR302C, MIR30B, MIR320A, MIR326, MIR329-1, MIR337, MIR340, MIR342, MIR34B, MIR365A, MIR373, MIR423, MIR424, MIR4286, MIR483, MIR485,
MIR486-1, MIR491, MIR495, MIR497, MIR501, MIR517A, MIR517C, MIR519A1, MIR519D, MIR520C, MIR543, MIR544A, MIR562, MIR608, MIR625, MIR655, MIR663A, MIR665, MIR708, MIR885, MIR9-1, MIR93, MIR96, MIR98, MIRLET7A1,
MIRLET7B, MIRLET7C, MIRLET7E, MOV10, MYD88, NANOS1, NANOS2, NANOS3, NICOL1, NOCT, NPM1, NRDE2, NT5C3B, NYNRIN, PABPC1, PABPN1, PABPN1L, PAIP1, PAN2, PAN3, PARN, PATL1, PATL2, PDE12, PIWIL1,
PIWIL2, PLEKHN1, PNLDC1, PNN, PNPT1, PRRC2A, PRRC2B, QKI, RBM38, RBM47, RC3H2, RIDA, ROCK1, ROCK2, SEPTIN14P20, SLC11A1, SNIP1, SNW1, SRSF1, SYNCRIP, TAF15, TARDBP, TENT4A, TENT4B, TENT5A,
TENT5B, TENT5C, TENT5D, THORLNC, THRAP3, TIRAP, TNRC6B, TNRC6C, TOB1, TRAF2, TRAF3IP2, TRAF5, TRIM71, TUT1, TUT4, TUT7, UPF1, VIP, XRN1, YBX1, YBX3, ZAR1, ZC3H12A, ZC3H12B, ZC3H12C,
ZC3H12D

Identifier: GO:0043488
Parent terms: is a regulation of RNA stability; is a regulation of mRNA catabolic process
Child terms with annotated genes: regulation of mRNA stability involved in response to stress (1); regulation of mitochondrial mRNA stability (7); mRNA stabilization (76); mRNA destabilization (191); regulation of nuclear-transcribed mRNA catabolic process, deadenylation-dependent decay (24); regulation of mRNA stability involved in cellular response to UV (1); regulation of 3'-UTR-mediated mRNA stabilization (9)
